# neurotransmitter receptor complex

Organism: Canis lupus familiaris
Source: Gene Ontology annotations
Aspect: cellular component
Evidence codes: IEA electronic annotation

Any protein complex that is capable of functioning as a neurotransmitter receptor.

Genes annotated directly (2):
- GRIN3B (glutamate ionotropic receptor NMDA type subunit 3B): part of, IEA
- GRIN3A (glutamate ionotropic receptor NMDA type subunit 3A): part of, IEA

Further genes annotated to more specific terms (35):
ABHD12, ABHD6, CACNG2, CACNG3, CACNG4, CACNG5, CACNG7, CACNG8, CPT1C, GRIA1, GRIA3, GRID1, GRID2, GRIK2, GRIK3, GRIK5, GRIN1, GRIN2A, GRIN2B, GRIN2C, GRIN2D, HTR3A, HTR3B, HTR3C, HTR3E,
LOC478649, LOC488101, NRN1, OLFM3, SHISA6, SHISA7, SHISA8, SHISA9, VWC2, VWC2L

Identifier: GO:0098878
Parent terms: is a plasma membrane signaling receptor complex
Child terms with annotated genes: ionotropic glutamate receptor complex (31); serotonin-activated cation-selective channel complex (6)
